# Endothelial cell, Liver

Organism: Homo sapiens
Source: ScType database
Tissue: Liver

Expressed markers (77):
- STRN3 (striatin 3)
- FCN3 (ficolin 3)
- TCF12 (transcription factor 12)
- STAB2 (stabilin 2)
- PIK3C2A (phosphatidylinositol-4-phosphate 3-kinase catalytic subunit type 2 alpha)
- DUSP5 (dual specificity phosphatase 5)
- BTNL9 (butyrophilin like 9)
- KIF1B (kinesin family member 1B)
- VWF (von Willebrand factor)
- APPBP2 (amyloid beta precursor protein binding protein 2)
- MRC1 (mannose receptor C-type 1)
- CCL14 (C-C motif chemokine ligand 14)
- USP48 (ubiquitin specific peptidase 48)
- GBP4 (guanylate binding protein 4)
- TEX264 (testis expressed 264, ER-phagy receptor)
- OIT3 (oncoprotein induced transcript 3)
- ENG (endoglin)
- TRAPPC11 (trafficking protein particle complex subunit 11)
- BNIP1 (BCL2 interacting protein 1)
- MCM3AP (minichromosome maintenance complex component 3 associated protein)
- RASGRP3 (RAS guanyl releasing protein 3)
- FILIP1 (filamin A interacting protein 1)
- CDKL1 (cyclin dependent kinase like 1)
- ZNF286B (zinc finger protein 286B (pseudogene))
- HYI (hydroxypyruvate isomerase (putative))
- IL33 (interleukin 33)
- MGAT5 (alpha-1,6-mannosylglycoprotein 6-beta-N-acetylglucosaminyltransferase)
- TFRC (transferrin receptor)
- PECAM1 (platelet and endothelial cell adhesion molecule 1)
- DLK1 (delta like non-canonical Notch ligand 1)
- CLEC4M (C-type lectin domain family 4 member M)
- MCAM (melanoma cell adhesion molecule)
- PPWD1 (peptidylprolyl isomerase domain and WD repeat containing 1)
- CTSL (cathepsin L)
- CD34 (CD34 molecule)
- DOCK1 (dedicator of cytokinesis 1)
- DLC1 (DLC1 Rho GTPase activating protein)
- PTPRC (protein tyrosine phosphatase receptor type C)
- CRBN (cereblon)
- DLG1 (discs large MAGUK scaffold protein 1)
- CHD4 (chromodomain helicase DNA binding protein 4)
- CLEC2B (C-type lectin domain family 2 member B)
- FLT1 (fms related receptor tyrosine kinase 1)
- DCLRE1C (DNA cross-link repair 1C)
- CLEC4G (C-type lectin domain family 4 member G)
- CRHBP (corticotropin releasing hormone binding protein)
- C11orf96 (chromosome 11 open reading frame 96)
- FXYD6 (FXYD domain containing ion transport regulator 6)
- GGA2 (golgi associated, gamma adaptin ear containing, ARF binding protein 2)
- KLHL28 (kelch like family member 28)
- STAB1 (stabilin 1)
- EFNB2 (ephrin B2)
- TSPAN7 (tetraspanin 7)
- RIN2 (Ras and Rab interactor 2)
- MFN1 (mitofusin 1)
- FCN2 (ficolin 2)
- MEF2C (myocyte enhancer factor 2C)
- CCDC85B (coiled-coil domain containing 85B)
- GNG11 (G protein subunit gamma 11)
- LDB2 (LIM domain binding 2)
- RASGEF1B (RasGEF domain family member 1B)
- CLEC1B (C-type lectin domain family 1 member B)
- DNASE1L3 (deoxyribonuclease 1L3)
- F8 (coagulation factor VIII)
- BST2 (bone marrow stromal cell antigen 2)
- HES1 (hes family bHLH transcription factor 1)
- SECISBP2L (SECIS binding protein 2 like)
- IL1R1 (interleukin 1 receptor type 1)
- RELN (reelin)
- FOSB (FosB proto-oncogene, AP-1 transcription factor subunit)
- CDC73 (cell division cycle 73)
- DIPK2A (divergent protein kinase domain 2A)
- MPZL3 (myelin protein zero like 3)
- ATP10D (ATPase phospholipid transporting 10D (putative))
- CD4 (CD4 molecule)
- KDR (kinase insert domain receptor)
- ARGLU1 (arginine and glutamate rich 1)
